Gene set: STAG2
Species: Homo sapiens
Database: Enrichr library BioPlex 2017
Set type: proteins that physically interact with the named protein or belong to its complex
Resource: http://bioplex.hms.harvard.edu/

Genes (14):
PIP5K1A, SIGLECL1, GYPB, OPRM1, CCDC102B, RAD21, CD83, GPR183, CDCA5, COMTD1, VSIG2, CD70, PNKD, ALDH3A2
